# B3gnt9

Organism: Mus musculus
Source: miEAA, NPInter mature

microRNAs (7):
- mmu-miR-201-5p
- mmu-miR-218-2-3p
- mmu-miR-297a-5p
- mmu-miR-433-3p
- mmu-miR-466j
- mmu-miR-681
- mmu-miR-743b-3p
